rxra
Homo sapiens, Harmonizome dataset GeneRIF Biological Term Annotations

retinoid X receptor, alpha. Retinoid X receptors (RXRs) and retinoic acid receptors (RARs) are nuclear receptors that mediate the biological effects of retinoids by their involvement in retinoic acid-mediated gene activation. These receptors function as transcription factors by binding as homodimers or heterodimers to specific sequences in the promoters of target genes. The protein encoded by this gene is a member of the steroid and thyroid hormone receptor superfamily of transcriptional regulators. Alternative splicing of this gene results in multiple transcript variants. [provided by RefSeq, May 2014] (NCBI Entrez Gene Database, 6256)

Set type: biological term
Association: gene-biological term associations from literature-supported statements describing functions of genes
Measurement: association by literature curation

Genes (20):
- NSD1 (nuclear receptor binding SET domain protein 1)
- TLR3 (toll like receptor 3)
- NR2F2 (nuclear receptor subfamily 2 group F member 2)
- TRIM5 (tripartite motif containing 5)
- RARB (retinoic acid receptor beta)
- RARA (retinoic acid receptor alpha)
- NR1I3 (nuclear receptor subfamily 1 group I member 3)
- PPARG (peroxisome proliferator activated receptor gamma)
- RIGI (RNA sensor RIG-I)
- CYP24A1 (cytochrome P450 family 24 subfamily A member 1)
- CYP2R1 (cytochrome P450 family 2 subfamily R member 1)
- ACADM (acyl-CoA dehydrogenase medium chain)
- RXRA (retinoid X receptor alpha)
- RARG (retinoic acid receptor gamma)
- VDR (vitamin D receptor)
- PLAUR (plasminogen activator, urokinase receptor)
- PPARA (peroxisome proliferator activated receptor alpha)
- ANGPTL3 (angiopoietin like 3)
- NR1I2 (nuclear receptor subfamily 1 group I member 2)
- TOP2B (DNA topoisomerase II beta)
